Organism: Homo sapiens
Source: Harmonizome dataset GO Biological Process Annotations 2023
Set type: biological process
Association: gene-biological process associations from curated gene annotations
Measurement: association by literature curation

Genes (47):
MAPK13, FYN, FABP1, ANKZF1, PLEKHA1, RPS3, NFE2L2, HP, ZNF580, TNFAIP3, ECT2, CYP1B1, MAPK7, PAX2, RIPK1, PRKCD, OSER1, IL6, STK24, PRDX3, GLRX2, EDN1, FXN, ADAM9, RELA,
STK25, SIRPA, CLU, AQP1, RHOB, SETX, HMOX1, PPIF, GPX1, TRPA1, ANXA1, SIRT1, HBA1, CAT, SOD1, MAP3K5, RIPK3, HBB, SLC6A2, HDAC6, ABL1, STK26

Gene list: response to hydrogen peroxide
Any process that results in a change in state or activity of a cell or an organism (in terms of movement, secretion, enzyme production, gene expression, etc.) as a result of a hydrogen peroxide (H2O2) stimulus. (Gene Ontology, GO_0042542)
Link: http://amigo.geneontology.org/amigo/term/GO_0042542
